Organism: Saccharomyces cerevisiae S288C
Source: Alliance of Genome Resources disease annotations
Evidence codes: IEA electronic annotation; IMP mutant phenotype; ISS sequence or structural similarity

Associated genes (1):
- KRS1 (lysine--tRNA ligase KRS1): implicated, IMP PMID:32189241; ISS based on KARS1 (Hsa) PMID:31192300; ISS based on KARS1 (Hsa) PMID:32189241 | implicated via orthology, IEA based on KARS1 (Hsa)

Disease: autosomal recessive nonsyndromic deafness 89
An autosomal recessive nonsyndromic deafness that has material basis in mutation in the KARS gene on chromosome 16q23.
Identifier: DOID:0110534
Synonyms: AUTOSOMAL RECESSIVE NONSYNDROMIC HEARING LOSS 89; DEAFNESS, AUTOSOMAL RECESSIVE 89; DFNB89
Parent terms: is a autosomal recessive nonsyndromic deafness
